Organism: Homo sapiens
Source: MSigDB 2026.2.Hs, GO biological process

Members (18):
- SYT1 (synaptotagmin 1)
- GABRB3 (gamma-aminobutyric acid type A receptor subunit beta3)
- CHRNA4 (cholinergic receptor nicotinic alpha 4 subunit)
- NTSR1 (neurotensin receptor 1)
- UNC13B (unc-13 homolog B)
- ABAT (4-aminobutyrate aminotransferase)
- GLRA1 (glycine receptor alpha 1)
- ELOVL4 (ELOVL fatty acid elongase 4)
- INSYN2A (inhibitory synaptic factor 2A)
- NPAS4 (neuronal PAS domain protein 4)
- CHRNA2 (cholinergic receptor nicotinic alpha 2 subunit)
- INSYN1 (inhibitory synaptic factor 1)
- NLGN2 (neuroligin 2)
- PNOC (prepronociceptin)
- RIMS1 (regulating synaptic membrane exocytosis 1)
- RIMS2 (regulating synaptic membrane exocytosis 2)
- DRD4 (dopamine receptor D4)
- NLGN3 (neuroligin 3)

Set: GOBP_INHIBITORY_POSTSYNAPTIC_POTENTIAL
inhibitory postsynaptic potential
Exact source: GO:0060080
